Gene list: neurotransmitter secretion
Species: Homo sapiens
Database: Harmonizome dataset GO Biological Process Annotations 2015
Description: The regulated release of neurotransmitter into the synaptic cleft. A neurotransmitter is any of a group of substances that are released on excitation from the axon terminal of a presynaptic neuron of the central or peripheral nervous system and travel across the synaptic cleft to either excite or inhibit the target cell. Among the many substances that have the properties of a neurotransmitter are acetylcholine, noradrenaline, adrenaline, dopamine, glycine, gamma-aminobutyrate, glutamic acid, substance P, enkephalins, endorphins and serotonin. (Gene Ontology, GO_0007269)
Link: http://amigo.geneontology.org/amigo/term/GO:0007269
Set type: biological process

Genes (88):
- CACNA1A (calcium voltage-gated channel subunit alpha1 A)
- XBP1 (X-box binding protein 1)
- ABAT (4-aminobutyrate aminotransferase)
- SLC6A12 (solute carrier family 6 member 12)
- SLC32A1 (solute carrier family 32 member 1)
- SYT17 (synaptotagmin 17)
- SNAP25 (synaptosome associated protein 25)
- RIMS1 (regulating synaptic membrane exocytosis 1)
- SYT16 (synaptotagmin 16)
- SYT10 (synaptotagmin 10)
- GAD1 (glutamate decarboxylase 1)
- SNPH (syntaphilin)
- HSPA8 (heat shock protein family A (Hsp70) member 8)
- SYT8 (synaptotagmin 8)
- LIN7B (lin-7 cell polarity scaffold B)
- STXBP1 (syntaxin binding protein 1)
- VAMP3 (vesicle associated membrane protein 3)
- GLS (glutaminase)
- SYT6 (synaptotagmin 6)
- DOC2A (double C2 domain alpha)
- NRXN2 (neurexin 2)
- PPFIA1 (PPFI scaffold protein A1)
- CHAT (choline O-acetyltransferase)
- NRXN1 (neurexin 1)
- SLC5A7 (solute carrier family 5 member 7)
- C2CD4A (C2 calcium dependent domain containing 4A)
- RPH3A (rabphilin 3A)
- SLC22A2 (solute carrier family 22 member 2)
- SYT5 (synaptotagmin 5)
- SYT4 (synaptotagmin 4)
- SYTL4 (synaptotagmin like 4)
- UNC13B (unc-13 homolog B)
- SYT13 (synaptotagmin 13)
- SLC18A2 (solute carrier family 18 member A2)
- DNAJC5 (DnaJ heat shock protein family (Hsp40) member C5)
- VAMP2 (vesicle associated membrane protein 2)
- HRH3 (histamine receptor H3)
- C2CD4B (C2 calcium dependent domain containing 4B)
- SLC18A3 (solute carrier family 18 member A3)
- ALDH5A1 (aldehyde dehydrogenase 5 family member A1)
- SYN1 (synapsin I)
- CACNA1B (calcium voltage-gated channel subunit alpha1 B)
- SYN3 (synapsin III)
- DOC2B (double C2 domain beta)
- TSPOAP1 (TSPO associated protein 1)
- SYT14 (synaptotagmin 14)
- PPFIA2 (PPFI scaffold protein A2)
- SYT2 (synaptotagmin 2)
- STX1A (syntaxin 1A)
- SYTL5 (synaptotagmin like 5)
- PPFIA3 (PPFI scaffold protein A3)
- SYT9 (synaptotagmin 9)
- SLC17A7 (solute carrier family 17 member 7)
- NRXN3 (neurexin 3)
- PPFIA4 (PPFI scaffold protein A4)
- SYTL1 (synaptotagmin like 1)
- TC2N (tandem C2 domains, nuclear)
- WNT7A (Wnt family member 7A)
- BRSK1 (BR serine/threonine kinase 1)
- SLC38A2 (solute carrier family 38 member 2)
- UNC13A (unc-13 homolog A)
- RIMS2 (regulating synaptic membrane exocytosis 2)
- SYT12 (synaptotagmin 12)
- CPLX1 (complexin 1)
- GRM4 (glutamate metabotropic receptor 4)
- DVL1 (dishevelled segment polarity protein 1)
- LIN7A (lin-7 cell polarity scaffold A)
- BAIAP3 (BAI1 associated protein 3)
- SYTL2 (synaptotagmin like 2)
- SYT1 (synaptotagmin 1)
- PPT1 (palmitoyl-protein thioesterase 1)
- GLS2 (glutaminase 2)
- SLC6A1 (solute carrier family 6 member 1)
- MAOA (monoamine oxidase A)
- VAMP5 (vesicle associated membrane protein 5)
- SYT7 (synaptotagmin 7)
- GAD2 (glutamate decarboxylase 2)
- RAB3A (RAB3A, member RAS oncogene family)
- SNAPIN (SNAP associated protein)
- LIN7C (lin-7 cell polarity scaffold C)
- SYN2 (synapsin II)
- PDZD11 (PDZ domain containing 11)
- SYTL3 (synaptotagmin like 3)
- SYT3 (synaptotagmin 3)
- SLC6A11 (solute carrier family 6 member 11)
- RPH3AL (rabphilin 3A like (without C2 domains))
- SLC6A13 (solute carrier family 6 member 13)
- SYT11 (synaptotagmin 11)
